Set: 18497862-TableS2
Species: Homo sapiens
Database: Harmonizome dataset GeneSigDB Published Gene Signatures
Study: PMID:18497862
Link: http://genesigdb.org/genesigdb/signaturedetail.jsp?signatureId=18497862-TableS2
Set type: PubMedID
Association: gene-PubMedID associations by PubMedID of publication reporting gene signature
Measurement: association by data aggregation

Genes (136):
ABRAXAS1, ADGRG4, AHSP, AKR1A1, ALKBH5, ALKBH6, APLP1, ARHGAP15, ASCC3, ASPHD2, ATP6V0B, BCL2L2, BFAR, BLOC1S2, BSPRY, CARD16, CATSPERB, CCR10, CDC37L1, CDK5, CENPC, CEP104, CIB1, CINP, CLEC11A,
CMTM7, COG7, COL7A1, DNAJC17, DNAJC22, DROSHA, DYNC1I2, ECD, ERCC8, FAM131C, FAM174C, FAM209A, FAM50A, FEM1B, FGG, FMO1, GALK1, GATA5, GET1, GORASP2, GPRIN3, GRPEL1, HDDC3, HLA-DMA, HLA-DRB1,
HVCN1, ID4, IL12RB1, IVNS1ABP, KIDINS220, LAMTOR3, LDHA, LRWD1, LYPD2, MAP3K5, MBTD1, MIR9-1HG, MPHOSPH9, MRPL37, MRPS12, MTRFR, MYDGF, NCBP2, NDUFS7, NDUFV1, NKRF, NONO, NPR1, OPA1, PANK2,
PHKB, PIK3CD, PIP4P1, POLG2, PRKRA, PRLHR, PSMB7, RAD21, RAP1A, RAP2B, RASA4, RASEF, RGS20, RHOT1, RHOXF2, RPA1, RPUSD3, RRP8, SACS-AS1, SCAMP3, SCYL1, SEPTIN2, SERINC1, SEZ6L, SHFL,
SIL1, SLC33A2, SLC39A3, SMYD2, SNX20, SORT1, SPINT1, SRSF10, SSU72, ST3GAL2, STAG2, SYNE3, TAF6L, TBK1, TCTN3, TMEM11, TMEM156, TNFAIP2, TOMM20, TPM1, TSPAN4, TSSC4, UBE2F, UCN2, UCN3,
VAMP8, VPS72, WDR46, XRCC4, XRN2, YIPF2, ZNF195, ZNF271P, ZNF274, ZNF551, ZXDA
